GO term: acetyl-CoA C-acyltransferase activity
Species: Aspergillus nidulans FGSC A4
Database: Gene Ontology annotations
Description: Catalysis of the reaction: acyl-CoA + acetyl-CoA = CoA + 3-oxoacyl-CoA.
Identifier: GO:0003988
Synonyms: 2-keto-acyl thiolase activity; 3-ketoacyl coenzyme A thiolase activity; 3-ketoacyl-CoA thiolase activity; 3-ketothiolase activity; acetoacetyl-CoA beta-ketothiolase activity; acetyl-CoA acyltransferase activity
Parent terms: is a acyltransferase activity, transferring groups other than amino-acyl groups
Child terms with annotated genes: acetyl-CoA C-acetyltransferase activity (8)
Aspect: molecular function
Evidence codes: IBA biological aspect of ancestor; IEA electronic annotation

Genes annotated directly: enables, IBA; IEA (5):
- ANIA_04009 (thiolase family protein)
- ANIA_05646 (3-ketoacyl-coA thiolase peroxisomal A precursor)
- ANIA_05698 (thiolase family protein)
- ANIA_05878 (putative peroxisomal 3-ketoacyl-coA thiolase (Kat1))
- kat1 (putative 3-ketoacyl-CoA ketothiolase (Kat1))

Further genes annotated to more specific terms (5):
ANIA_01840 ANIA_04353 ANIA_05853 ANIA_10512 erg10B
